Gene set: KSS1
Species: Saccharomyces cerevisiae
Database: YeastEnrichr library PPI Hubs BioGRID 2018
Set type: interaction partners of the named gene

Genes (137):
NAM7, AVO1, NSL1, RPL26B, SAS10, BDF2, GPA2, TOS1, STE12, ARP7, CAM1, UBP10, BEM4, PTC1, EMP47, OSH7, HXT6, CDC14, HEK2, PAC10, SSB2, NOT3, CCR4, ADO1, HOF1,
MAM33, DLD2, KDX1, SNU71, ABM1, IMD2, RNH70, NAP1, SEN1, SPT15, PHO84, IRC5, RVB1, YBL055C, HAM1, GGC1, YHR033W, AIM17, MSE1, CAF40, RRP5, YDR239C, PYC1, RNR4, MLS1,
VCX1, DGA1, TAD3, PMA1, SPT6, HSM3, YSP3, YHM2, DUO1, HIF1, ARC1, GLN1, RNT1, CYS4, ACO1, CAF16, ASK10, NBA1, SST2, GUS1, NCL1, ASG1, RPN10, UBP9, KSS1,
NPA3, MCM2, TEC1, FRT2, DIG1, SLA1, CDA1, POF1, YJR142W, STE5, MIG1, GSF2, MRP8, CCT2, NOT5, RGC1, PTP1, MKT1, DIG2, PDI1, YPR137C-A, MPT5, ABZ1, CDC25, BUD27,
MSG5, LIA1, VPS27, SEC2, STE7, TSC11, SIP4, PIM1, NVJ2, HAS1, HSP82, RPA135, APJ1, HXT10, CDC37, TCA17, YDR034C-C, STE11, RNH203, RPN6, SSF2, GFA1, PEX30, MRM2, CTA1,
BEM3, BNI4, MIG2, YNL054W-A, UBI4, DRS1, YGR016W, CST6, BCK2, FET4, SPT10, ARA2
